microRNA set: thymine metabolic process (GO:0019859)
Species: Mus musculus
Database: miEAA, GO Annotations indirect mature

microRNAs (1):
- mmu-miR-17-5p
